# TIRON

Organism: Homo sapiens
Source: DSigDB
Evidence: text mining of abstracts

Genes named with it (19):
- AGT (angiotensinogen): PMID 24293519, 20007914, 23324179, 25093580, 22227335, 21460202
- ALB (albumin): PMID 23770025, 23324179, 20299359, 23166614, 20227863
- CASP3 (caspase 3): PMID 24370227, 21499287, 22142847, 21300145, 22530568, 20299359
- CYBB (cytochrome b-245 beta chain): PMID 19843513, 25093580, 22863676, 22227335, 20420821, 21487675
- DECR1 (2,4-dienoyl-CoA reductase 1): PMID 20493939, 22283703, 21850256, 23086992, 19553037, 22483692
- EDN1 (endothelin 1): PMID 22483692, 22483692, 19843513, 21575165, 21575165
- EPHB2 (EPH receptor B2): PMID 24886888, 24496038, 22532027, 21712056, 22293779, 20388507
- HEBP1 (heme binding protein 1): PMID 21990354, 22564156, 24115050, 24115050, 20227863, 20934533
- HMOX1 (heme oxygenase 1): PMID 24370227, 22564156, 23324179, 22354150, 24115050, 22488045
- INS (insulin): PMID 20625492, 20728534, 23828126, 24108388, 21172010, 22293779
- ISYNA1 (inositol-3-phosphate synthase 1): PMID 23788629, 19954424, 22155162, 23159066, 24904214, 20512454
- NLRP1 (NLR family pyrin domain containing 1): PMID 23815914, 24886888, 24108388, 22002103, 23717693, 20420821
- POLD4 (DNA polymerase delta 4, accessory subunit): PMID 22142847, 19553037, 21300145, 22734867, 22488045, 21487675
- PTGS1 (prostaglandin-endoperoxide synthase 1): PMID 20154258, 19954424, 20927568, 23250922, 22227335
- REEP5 (receptor accessory protein 5): PMID 22532027, 21712056, 22835814, 20420821, 23472139
- ROS1 (ROS proto-oncogene 1, receptor tyrosine kinase): PMID 22982511, 24370227, 21499287, 22339555, 22785532, 24628719
- SLC7A1 (solute carrier family 7 member 1): PMID 22424473, 21990354, 20489658, 22498562, 24091168, 19843513
- SOD1 (superoxide dismutase 1): PMID 22498562, 23086992, 20154258, 21397009, 22835814
- SSTR4 (somatostatin receptor 4): PMID 21712056, 21712056, 21712056, 20388507, 20388507, 21487675
